Compound: PD225910
Species: Homo sapiens
Database: Probes & Drugs

Targets (4):
- NPC1 (NPC intracellular cholesterol transporter 1): biochemical pActivity 5.45
- PHKA2 (phosphorylase kinase regulatory subunit alpha 2): biochemical pActivity 4.4
- RAB9A (RAB9A, member RAS oncogene family): biochemical pActivity 5.3
- RORC (RAR related orphan receptor C): biochemical pActivity 4.95
